GOBP_REGULATION_OF_LEUKOCYTE_MEDIATED_IMMUNITY
Homo sapiens, MSigDB 2026.2.Hs, GO biological process

regulation of leukocyte mediated immunity

Exact source: GO:0002703

Members (219):
SHLD3, TRPM4, RASGRP4, FES, HAVCR2, BTK, NCR3, TICAM1, KLRC4-KLRK1, IL21, ADGRE2, IFNB1, SPHK2, TRAF2, DHX36, F2RL1, STAP1, PRKCZ, JAK3, PAXIP1, FCGR2B, ULBP3, RAET1E, UNC13D, PDPK1,
GRB2, LEP, NECTIN2, LAG3, SYK, HLA-G, SLAMF6, KLRC2, SLC22A13, IL23R, DDX21, CR1L, GATA1, IFNA2, RAET1L, KLHL22, FGR, IL23A, WAS, HMGB1, SLAMF1, IL40, AGER, B2M, CD274,
KLRC4, TGFB1, CEACAM1, XCL1, NOS2, RIF1, SMAD7, TFRC, ARG1, STX7, PIK3R6, NCR1, MICA, MALT1, SCIMP, STXBP2, IL18R1, HLA-C, HLA-F, CD1B, DNASE1, IL1R1, ARID5A, DENND1B, CYRIB,
MSH2, TNFSF4, KLRD1, IL4I1, IL1B, ULBP2, CD1C, IL12B, RAC2, CD7, MAD2L2, LILRB1, CD160, GATA2, TRAF6, TIGIT, SUSD4, HLA-DRA, PRKAA1, HLA-B, CD55, CR1, MAVS, IL12A, CCR2,
IL18, KLRK1, CD1E, FERRY3, TAC1, TP53BP1, STX4, SNX4, USP5, NECTIN4, PDCD1, KLRB1, ITGB2, TREM2, DNASE1L3, PMS2, VAMP8, SHLD2, CD300A, STXBP1, C4BPA, MR1, TNFRSF14, FADD, INPP5D,
GAB2, HFE, CLEC12B, RIPK3, SERPINB4, CX3CR1, MAPK3, KIT, PLCG2, HLA-DRB3, KMT5C, CD1D, LYN, SECTM1, CD80, NLRP3, ARRB2, LGALS9, RSAD2, KIR2DL4, TNFSF13, HLA-H, CADM1, HLA-DRB1, AP1G1,
CD84, BST2, AHR, YWHAG, CD177, CALHM6, ADORA3, FBXO38, LILRB4, BTLA, TBX21, CLC, MAP3K7, TYROBP, CD226, CRK, ULBP1, FOXJ1, SERPINB9, CD1A, SH2D1B, SUPT6H, NOD2, CRTAM, RIGI,
CR2, SHLD1, PVR, DDX1, HLA-A, TNFRSF1B, PARP3, KLRC1, ZBTB1, NCKAP1L, CLNK, LAMP1, MLH1, C4BPB, IL10, CLEC7A, UFL1, SPI1, ITGAM, HLA-E, KLRC3, NMU, FZD5, PTPRC, SLC15A4,
IL12RB1, VAMP7, RAET1G, CD81, CLCF1, IL4, IL6, RASGRP1, ZP3, KMT5B, CD46, HSPD1, AZGP1, PIK3C3, FOXP3, PLA2G3, HMCES, ICAM1, FUT7
